# MSX1 (msh homeobox 1)

Organism: Homo sapiens
Source: ChEA3, ARCHS4 co-expression library
Content: the 300 genes whose expression follows the factor's most closely across public RNA-seq samples

Co-expressed genes (300):
NPIPP1 ULBP3 PSG2 HES1 GDPGP1 RAB12 PKD1P6 MTHFD2P1 BTBD7P1 ZPR1 RPS3AP46 CD47 SCUBE1 CDKL1 PCNX2 HMGN1P14 PPARA ZNF688 GPR85 SULT1A1 LRRC37A PDGFA RPSAP48 EMX2 ZNF66
SHOX RPL41 HTR2C TMSB4XP4 KLLN TRIM72 SINHCAFP3 HMGN2P4 MARVELD2 BCDIN3D NEUROD2 DCUN1D3 LRAT RPL9 MTATP8P2 RPS6KA6 NDUFV3 RPL31 CNNM2 PMCH GPR35 PPIL6 TMEM132C PGBD4 LMX1A
ZNF414 MYO3B CHCHD3 H4C3 ZSWIM1 RPL34 RPGRIP1 ALG14 CACNA1A SLITRK5 UBTFL9 PCDHB1 AFMID BTBD9 SUZ12P1 RNASEH2B EFR3B RAD54L2 KCNJ3 RPL36 CFL1P7 KCNJ2 FAM110D RPS27 TRPM3
UQCC2 NBEAL1 NIFKP4 PPM1N TPBG PDE11A HEPACAM RSRC1 CACNA1D FGF23 ZNF503 DAW1 COMMD6 PLEKHA3 HNRNPA1P54 RPS27L LYPD4 USP27X IRF2BPL HTATSF1P1 SLITRK4 PET100 GBP1P1 RPL35A UBL5
ADRB1 RPS2P45 ARID3A USF1 WNT3 ZNF26 GON4L SFI1 RPLP1 S1PR2 ERCC4 DNASE1 SLC25A48 ATP5MF FKBP9P1 TMEM256 ZNF320 SDC3 OLFM3 TRIM41 RPL21 GMFB RHD ZNF554 ELOB
ZNG1C PLCE1 TMA7 RPL37A ZBTB20 ADAMTS18 BPNT1 TIMM50 SENP2 APCDD1 PAQR7 ATAD3C OXA1L MAFF NDUFA3 GDF7 RPS29 ANKRD36BP1 MT-ATP8 MARVELD3 FGF18 TMEM258 ILDR2 NPM1P40 RPS14
GPLD1 NTNG1 PITX1 STAG2 ZBTB8A ZNF70 ATP5ME CELF5 CNR2 VENTXP2 SEM1 TCEAL9 SPATA4 RNF150 PPIAL4G ROMO1 RPS20 HSPE1 PTGIR SERAC1 UBTFL11 KRT18P59 FOXB1 GLTP LGI1
MRPL33 TTC39C RPL30 POU2F3 NR2F2 DPP6 POLR2L ZNF302 NBPF25P DMRTA2 RPL37 GPATCH2 CDO1 TIMM8B SLC60A2P1 LCMT2 MTCO3P13 KCNJ15 NSRP1 PCLAF MRPS15 NR2F1 SYCP3 DPCD CCNB3P1
ID4 FZD10 ZC3H8 CICP27 ZNF578 PRRG3 DPPA4 UQCRQ CYCSP35 MTATP8P1 MTCO3P12 DNMT3A RPLP0P2 RSPO2 PLEKHA5 RPL36A RPL13A AP1M1 PARD6B DNAJB5P1 LIPH RARRES2P10 PTMA SYT12 SPATA17
FBXL17 SLIT2 FAM184B RPL23A CETN2 NABP1 AHDC1 GCM1 DYNLT2B WIPF2 CPEB1 LRTM1 COX7B YBX1P1 CDC42EP3P1 FMR1 FGFR2 NCALD SOX2 IGHD1-1 IGHD1-14 IGHD1-20 IGHD1-26 IGHD1-7 IGHD1OR15-1A
IGHD1OR15-1B IGHD2-21 IGHD4-11 IGHD4-17 IGHD4-23 IGHD4-4 IGHD4OR15-4A IGHD4OR15-4B IGHD5-12 IGHD5-18 IGHD5-24 IGHD5-5 IGHD5OR15-5A IGHD5OR15-5B IGHD6-13 IGHD6-19 IGHD6-25 IGHD6-6 IGHD7-27 IGHVIII-22-2 TRBD1 TRDD1 TRDD2 TRDD3 NMTRS-TGA3-1
TRIM60P10Y GMNC ELOCP4 TSPY21P IGHD3OR15-3A IGHD3OR15-3B DOCK7 KRTAP5-14P YWHAEP2 CCDC167 ELOCP13 TTC28 RPL7 COX6B1 SNRPD1 TSPY16P SLC51A IGHD2OR15-2A IGHD2OR15-2B MTND3P3 KIF9 NDUFA2 BRK1P2 SCAND2P RBM22P2
